# Abnormal shoulder morphology

Organism: Homo sapiens
Source: Human Phenotype Ontology gene annotations

An abnormality of the shoulder, which is defined as the structures surrounding the shoulder joint where the humerus attaches to the scapula.

Genes with this phenotype in their diseases (17):
- IL2RB (interleukin 2 receptor subunit beta): Rheumatoid factor-negative polyarticular juvenile idiopathic arthritis (ORPHA:85408, occasional)
- TRAPPC2 (trafficking protein particle complex subunit 2): Spondyloepiphyseal dysplasia tarda (ORPHA:93284, frequent)
- CCN6 (cellular communication network factor 6): Progressive pseudorheumatoid dysplasia (ORPHA:1159, occasional)
- CD247 (CD247 molecule): Rheumatoid factor-negative polyarticular juvenile idiopathic arthritis (ORPHA:85408, occasional)
- PRNP (prion protein (Kanno blood group)): Huntington disease-like 1 (ORPHA:157941, occasional)
- PTPN22 (protein tyrosine phosphatase non-receptor type 22): Rheumatoid factor-negative polyarticular juvenile idiopathic arthritis (ORPHA:85408, occasional)
- GDF3 (growth differentiation factor 3): Isolated Klippel-Feil syndrome (ORPHA:2345, frequent)
- GDF6 (growth differentiation factor 6): Isolated Klippel-Feil syndrome (ORPHA:2345, frequent)
- RBM8A (RNA binding motif protein 8A): thrombocytopenia-absent radius syndrome (OMIM:274000, occasional)
- NAA10 (N-alpha-acetyltransferase 10, NatA catalytic subunit): Microphthalmia, Lenz type (ORPHA:568, occasional)
- IL2RA (interleukin 2 receptor subunit alpha): Rheumatoid factor-negative polyarticular juvenile idiopathic arthritis (ORPHA:85408, occasional)
- STAT4 (signal transducer and activator of transcription 4): Rheumatoid factor-negative polyarticular juvenile idiopathic arthritis (ORPHA:85408, occasional)
- ANKRD55 (ankyrin repeat domain 55): Rheumatoid factor-negative polyarticular juvenile idiopathic arthritis (ORPHA:85408, occasional)
- HHAT (hedgehog acyltransferase): Chondrodysplasia-difference of sex development syndrome (ORPHA:1422, very frequent)
- PTPN2 (protein tyrosine phosphatase non-receptor type 2): Rheumatoid factor-negative polyarticular juvenile idiopathic arthritis (ORPHA:85408, occasional)
- MEOX1 (mesenchyme homeobox 1): Isolated Klippel-Feil syndrome (ORPHA:2345, frequent)
- BCOR (BCL6 corepressor): Microphthalmia, Lenz type (ORPHA:568, occasional)

Further genes annotated to more specific terms (89):
- RUNX2 (RUNX family transcription factor 2)
- NCF1 (neutrophil cytosolic factor 1)
- CHST3 (carbohydrate sulfotransferase 3)
- LMBRD2 (LMBR1 domain containing 2)
- SALL4 (spalt like transcription factor 4)
- BRD4 (bromodomain containing 4)
- ATP7A (ATPase copper transporting alpha)
- EIF4H (eukaryotic translation initiation factor 4H)
- GNPTG (N-acetylglucosamine-1-phosphate transferase subunit gamma)
- NEDD4L (NEDD4 like E3 ubiquitin protein ligase)
- AEBP1 (AE binding protein 1)
- GNB2 (G protein subunit beta 2)
- RTL1 (retrotransposon Gag like 1)
- PTCH1 (patched 1)
- ERMARD (ER membrane associated RNA degradation)
- MLXIPL (MLX interacting protein like)
- FIG4 (FIG4 phosphoinositide 5-phosphatase)
- DLK1 (delta like non-canonical Notch ligand 1)
- ENPP1 (ectonucleotide pyrophosphatase/phosphodiesterase 1)
- MAP1B (microtubule associated protein 1B)
- FAAP100 (FA core complex associated protein 100)
- JAG2 (jagged canonical Notch ligand 2)
- LMNA (lamin A/C)
- LMX1B (LIM homeobox transcription factor 1 beta)
- IRX5 (iroquois homeobox 5)
- MYH3 (myosin heavy chain 3)
- EFNB1 (ephrin B1)
- COL1A2 (collagen type I alpha 2 chain)
- GTF2IRD2 (GTF2I repeat domain containing 2)
- SPRTN (SprT-like N-terminal domain)
- GTPBP2 (GTP binding protein 2)
- LIMK1 (LIM domain kinase 1)
- STX1A (syntaxin 1A)
- SCARF2 (scavenger receptor class F member 2)
- BAZ1B (bromodomain adjacent to zinc finger domain 1B)
- DYM (dymeclin)
- ARFGEF2 (ARF guanine nucleotide exchange factor 2)
- TBX5 (T-box transcription factor 5)
- B3GAT3 (beta-1,3-glucuronyltransferase 3)
- DNAJC30 (DnaJ heat shock protein family (Hsp40) member C30)
- CHRNG (cholinergic receptor nicotinic gamma subunit)
- ELN (elastin)
- FKBP6 (FKBP prolyl isomerase family member 6 (inactive))
- FGFR2 (fibroblast growth factor receptor 2)
- TBL2 (transducin beta like 2)
- COL1A1 (collagen type I alpha 1 chain)
- EYA1 (EYA transcriptional coactivator and phosphatase 1)
- BUD23 (BUD23 rRNA methyltransferase and ribosome maturation factor)
- KY (kyphoscoliosis peptidase)
- TRMT10A (tRNA methyltransferase 10A)
- CBFB (core-binding factor subunit beta)
- METTL27 (methyltransferase like 27)
- DST (dystonin)
- GSC (goosecoid homeobox)
- CUL4B (cullin 4B)
- PPFIA3 (PPFI scaffold protein A3)
- TMEM270 (transmembrane protein 270)
- PPP1R15B (protein phosphatase 1 regulatory subunit 15B)
- CHD7 (chromodomain helicase DNA binding protein 7)
- HSPG2 (heparan sulfate proteoglycan 2)
- NGLY1 (N-glycanase 1)
- GTF2I (general transcription factor IIi)
- COL12A1 (collagen type XII alpha 1 chain)
- RNU4ATAC (RNA, U4atac small nuclear)
- MEG3 (maternally expressed 3)
- OTUD6B (OTU deubiquitinase 6B)
- COL5A1 (collagen type V alpha 1 chain)
- ORC1 (origin recognition complex subunit 1)
- MYL11 (myosin light chain 11)
- RFC2 (replication factor C subunit 2)
- PAX1 (paired box 1)
- TRPV4 (transient receptor potential cation channel subfamily V member 4)
- ABCC6 (ATP binding cassette subfamily C member 6)
- GABRA3 (gamma-aminobutyric acid type A receptor subunit alpha3)
- FILIP1 (filamin A interacting protein 1)
- PIEZO2 (piezo type mechanosensitive ion channel component 2)
- COL6A2 (collagen type VI alpha 2 chain)
- ARF1 (ARF GTPase 1)
- FLNA (filamin A)
- GTF2IRD1 (GTF2I repeat domain containing 1)
- CLIP2 (CAP-Gly domain containing linker protein 2)
- TMTC3 (transmembrane O-mannosyltransferase targeting cadherins 3)
- VPS37D (VPS37D subunit of ESCRT-I)
- CUL7 (cullin 7)
- LGI4 (leucine rich repeat LGI family member 4)
- COL5A2 (collagen type V alpha 2 chain)
- SCN4A (sodium voltage-gated channel alpha subunit 4)
- ALPK3 (alpha kinase 3)
- TNNT1 (troponin T1, slow skeletal type)

Identifier: HP:0003043
Synonyms: Abnormality of the shoulder
Parent terms: is a Abnormal thorax morphology; is a Abnormal appendicular skeleton morphology
Child terms with annotated genes: Shoulder dislocation (19); Stippled calcification of the shoulder (2); Scapulohumeral synostosis (1); Internally rotated shoulders (2); Abnormality of the glenoid fossa (8); Shoulder contracture (15); Down-sloping shoulder (44); Squared off shoulders (2)
